Disease: borna disease
Species: Xenopus tropicalis
Database: Alliance of Genome Resources disease annotations
Description: A viral infectious disease that results in infection, which affects dopaminergic neurotransmission located in central nervous system, has material basis in Borna disease virus (Orthobornavirus bornaense), which is transmitted by contact with infected oronasal secretions. The infection has symptom mood disturbances, has symptom behaviour disturbances, has symptom cognitive disturbances, has symptom neurologic disturbances, and has symptom movement impairment.
Identifier: DOID:5154
Synonyms: enzootic encephalomyelitis
Parent terms: is a Central Nervous System Infections; is a Animal Diseases; is a Mononegavirales Infections
Evidence codes: IEA electronic annotation

Associated genes (22):
- cd44 (CD44 molecule (IN blood group)): marker via orthology, IEA based on Cd44 (Rno)
- mt3 (metallothionein-like): marker via orthology, IEA based on Mt3 (Rno)
- slc6a4 (solute carrier family 6 (neurotransmitter transporter), member 4): marker via orthology, IEA based on Slc6a4 (Rno)
- aldoc (aldolase, fructose-bisphosphate C): marker via orthology, IEA based on Aldoc (Rno)
- atf6 (activating transcription factor 6): marker via orthology, IEA based on Atf6 (Rno)
- bdnf (brain-derived neurotrophic factor): marker via orthology, IEA based on Bdnf (Rno)
- parp1 (poly(ADP-ribose) polymerase 1): marker via orthology, IEA based on Parp1 (Rno)
- xbp1 (X-box binding protein 1): marker via orthology, IEA based on Xbp1 (Rno)
- ntrk2 (neurotrophic receptor tyrosine kinase 2): marker via orthology, IEA based on Ntrk2 (Rno)
- gjb2 (gap junction protein beta 2): marker via orthology, IEA based on Gjb6 (Rno)
- mif (macrophage migration inhibitory factor): marker via orthology, IEA based on Mif (Rno)
- ngf (nerve growth factor): marker via orthology, IEA based on Ngf (Rno)
- ntrk3 (neurotrophic receptor tyrosine kinase 3): marker via orthology, IEA based on Ntrk3 (Rno)
- ddit3 (DNA damage inducible transcript 3): marker via orthology, IEA based on Ddit3 (Rno)
- il16 (interleukin 16): marker via orthology, IEA based on Il16 (Rno)
- LOC100494223 (protein S100-B): marker via orthology, IEA based on S100b (Rno)
- igf1 (insulin like growth factor 1): marker via orthology, IEA based on Igf1 (Rno)
- gja1 (gap junction protein alpha 1): marker via orthology, IEA based on Gja1 (Rno)
- ntf3 (neurotrophin 3): marker via orthology, IEA based on Ntf3 (Rno)
- atf4 (activating transcription factor 4): marker via orthology, IEA based on Atf4 (Rno)
- parg (poly(ADP-ribose) glycohydrolase): marker via orthology, IEA based on Parg (Rno)
- eif2a (eukaryotic translation initiation factor 2A): marker via orthology, IEA based on Eif2a (Rno)
